Organism: Mus musculus
Source: Gene Ontology annotations
Aspect: biological process
Evidence codes: IDA direct assay; IEA electronic annotation; IGI genetic interaction; IMP mutant phenotype

Genes annotated directly (8):
- Tbx20 (T-box 20): involved in, IMP (occurs in endocardial cushion) PMID:21983003
- Heyl (hairy/enhancer-of-split related with YRPW motif-like): involved in, IGI with UniProtKB:Q9WV93 PMID:17303760; IEA
- Foxc1 (forkhead box C1): involved in, IDA PMID:24590069
- Hey2 (hairy/enhancer-of-split related with YRPW motif 2): involved in, IMP PMID:17303760; IEA
- Alx1 (ALX homeobox 1): acts upstream of or within, IMP (occurs in head mesenchyme; results in development of mesenchymal stem cell) PMID:8673125
- Hey1 (hairy/enhancer-of-split related with YRPW motif 1): involved in, IGI with Heyl PMID:17303760; IEA
- Notch1 (notch 1): involved in, IMP PMID:17303760
- Bcl2 (B cell leukemia/lymphoma 2): acts upstream of or within, IMP (occurs in nephron; results in development of mesenchymal stem cell) PMID:8623928

GO term: mesenchymal cell development
The process aimed at the progression of a mesenchymal cell over time, from initial commitment of the cell to its specific fate, to the fully functional differentiated cell.
Identifier: GO:0014031
Parent terms: is a cell development; part of mesenchymal cell differentiation
